ILF3 (Homo sapiens): relations recorded in curated interaction databases (part 2 of 2)

ILF3 interacts with PPP1R12A (BioGRID) [PMID 31570000, 35831314]; PPP1R21 (BioGRID) [PMID 35831314]; PPT2 (BioGRID) [PMID 22939629]; PRC1 (BioGRID) [PMID 31586073]; PRDM15 (BioGRID) [PMID 33961781]; PRDX3 (BioGRID) [PMID 35831314]; PRKDC (IntAct/BioGRID/HPRD) [PMID 9442054, 11739746, 20808282, 21969602, 35831314]; PRKN (BioGRID) [PMID 35256949, 35509820]; PRKRA (BioGRID) [PMID 33961781, 35271311]; PRMT1 (IntAct/BioGRID/HPRD) [PMID 10749851, 11850402, 16879614, 34728620, 35271311]; PRMT5 (BioGRID) [PMID 21081503]; PRMT6 (BioGRID) [PMID 33961781]; PRP4K (BioGRID) [PMID 33961781, 35271311]; PRPF8 (BioGRID) [PMID 28515276]; PRPH (BioGRID) [PMID 22939629]; PRR3 (BioGRID) [PMID 33961781]; PRRC2C (BioGRID) [PMID 35271311]; PSAT1 (BioGRID) [PMID 31772275]; PSMD10 (BioGRID) [PMID 22751105]; PSMD14 (BioGRID) [PMID 35831314]; PSMD6 (BioGRID) [PMID 35831314]; PSME1 (BioGRID) [PMID 35831314]; PSPC1 (BioGRID) [PMID 35271311]; PSPH (BioGRID) [PMID 31772275]; PTBP3 (BioGRID) [PMID 22939629].
ILF3 interacts with PTCD1 (BioGRID) [PMID 22939629]; PTDSS2 (BioGRID) [PMID 22939629]; PTEN (BioGRID) [PMID 31685992]; PTPN1 (BioGRID) [PMID 22939629]; PTPN11 (BioGRID) [PMID 35831314]; PTPN3 (IntAct/BioGRID) [PMID 28330616]; PUM3 (BioGRID) [PMID 29395067, 33961781]; PYROXD1 (BioGRID) [PMID 22939629]; QSOX2 (BioGRID) [PMID 22939629]; RAB11A (BioGRID) [PMID 22939629]; RAB14 (BioGRID) [PMID 22939629]; RAB1A (BioGRID) [PMID 35831314]; RAB2A (BioGRID) [PMID 22939629]; RAB31 (BioGRID) [PMID 22939629]; RACK1 (BioGRID) [PMID 35271311]; RAD50 (IntAct/BioGRID) [PMID 20808282]; RAE1 (BioGRID) [PMID 15851029]; RAF1 (BioGRID) [PMID 36244648]; RALA (BioGRID) [PMID 22939629]; RALY (BioGRID) [PMID 35271311, 35831314]; RAN (HPRD) [PMID 15254228]; RAP1A (BioGRID) [PMID 22939629]; RARA (BioGRID) [PMID 29395067, 35271311]; RARS1 (BioGRID) [PMID 31536960]; RAVER1 (BioGRID) [PMID 29395067].
ILF3 interacts with RBM14 (BioGRID) [PMID 35271311]; RBM28 (BioGRID) [PMID 33961781]; RBM3 (BioGRID) [PMID 26472337]; RBM34 (BioGRID) [PMID 29395067]; RBM39 (BioGRID) [PMID 22939629, 28302793]; RBM42 (BioGRID) [PMID 35271311]; RBM45 (IntAct/BioGRID) [PMID 26979993]; RBM5 (IntAct/BioGRID) [PMID 22365833]; RBM8A (BioGRID) [PMID 35271311]; RBMX (BioGRID) [PMID 35831314]; RBPMS (BioGRID) [PMID 25416956]; RBX1 (BioGRID) [PMID 30349055]; RC3H1 (BioGRID) [PMID 30209976]; RC3H2 (BioGRID) [PMID 30209976]; RCHY1 (BioGRID) [PMID 34091597]; RCN1 (BioGRID) [PMID 22939629]; RCN2 (BioGRID) [PMID 22939629]; RECQL4 (BioGRID) [PMID 29229926]; REST (BioGRID) [PMID 27976729]; REXO4 (BioGRID) [PMID 33961781]; RHOBTB1 (BioGRID) [PMID 31871319]; RHOBTB2 (BioGRID) [PMID 31871319]; RIN3 (BioGRID) [PMID 32552912]; RIOK1 (BioGRID) [PMID 21081503]; RIOX2 (BioGRID) [PMID 33961781].
ILF3 interacts with RMDN3 (BioGRID) [PMID 22939629]; RMRP (BioGRID) [PMID 22751105]; RNF113A (IntAct/BioGRID) [PMID 22365833, 35819319]; RNF2 (BioGRID) [PMID 24457600]; RNF4 (BioGRID) [PMID 32521226]; RNF43 (BioGRID) [PMID 35676246]; RNPS1 (BioGRID) [PMID 22939629]; RNU2-4P (BioGRID) [PMID 22751105]; RNU5A-1 (BioGRID) [PMID 22751105]; RNU5B-1 (BioGRID) [PMID 22751105]; RO60 (BioGRID) [PMID 35831314]; RPA1 (BioGRID) [PMID 24332808]; RPA2 (BioGRID) [PMID 24332808]; RPA3 (BioGRID) [PMID 24332808]; RPAP1 (BioGRID) [PMID 17643375]; RPL10 (BioGRID) [PMID 22751105]; RPL10A (BioGRID) [PMID 22939629, 29395067, 35271311]; RPL11 (BioGRID) [PMID 22939629, 35271311]; RPL12 (BioGRID) [PMID 22939629]; RPL13 (BioGRID) [PMID 22939629, 35271311]; RPL13A (BioGRID) [PMID 33961781, 35271311]; RPL14 (BioGRID) [PMID 22939629, 35271311]; RPL15 (BioGRID) [PMID 22939629, 35271311]; RPL17 (BioGRID) [PMID 22939629, 33961781, 35271311]; RPL18 (BioGRID) [PMID 22939629, 33961781, 35271311].
ILF3 interacts with RPL18A (BioGRID) [PMID 22751105, 22939629, 33961781]; RPL19 (BioGRID) [PMID 22939629, 35271311]; RPL21 (BioGRID) [PMID 22939629, 33961781, 35271311]; RPL22 (BioGRID) [PMID 22939629, 35271311]; RPL22L1 (BioGRID) [PMID 35271311]; RPL23 (BioGRID) [PMID 22939629]; RPL23A (BioGRID) [PMID 22751105, 22939629, 35271311]; RPL24 (BioGRID) [PMID 22939629, 35271311]; RPL26L1 (BioGRID) [PMID 33961781, 35271311]; RPL27 (BioGRID) [PMID 22939629, 29395067, 35271311]; RPL27A (BioGRID) [PMID 35271311]; RPL28 (BioGRID) [PMID 35271311]; RPL29 (BioGRID) [PMID 22939629]; RPL3 (BioGRID) [PMID 22751105, 22939629, 33961781, 35271311]; RPL31 (BioGRID) [PMID 22939629, 34079125, 35271311]; RPL32 (BioGRID) [PMID 22939629, 35271311]; RPL35 (BioGRID) [PMID 35271311]; RPL36 (BioGRID) [PMID 35271311]; RPL36AL (BioGRID) [PMID 33961781]; RPL37 (BioGRID) [PMID 33961781]; RPL37A (BioGRID) [PMID 22939629, 33961781]; RPL39 (BioGRID) [PMID 35271311]; RPL4 (BioGRID) [PMID 22939629, 35271311]; RPL5 (BioGRID) [PMID 22939629, 35271311]; RPL6 (BioGRID) [PMID 22939629, 35271311].
ILF3 interacts with RPL7 (BioGRID) [PMID 22939629, 35271311]; RPL7A (BioGRID) [PMID 22939629, 35271311]; RPL7L1 (BioGRID) [PMID 33961781]; RPL8 (BioGRID) [PMID 22939629, 35271311]; RPL9 (BioGRID) [PMID 22939629, 35271311]; RPL9P7 (BioGRID) [PMID 22939629, 35271311]; RPL9P8 (BioGRID) [PMID 22939629, 35271311]; RPLP0 (BioGRID) [PMID 33961781, 35271311, 35831314]; RPLP0P6 (BioGRID) [PMID 22939629]; RPLP1 (BioGRID) [PMID 35271311]; RPLP2 (BioGRID) [PMID 33961781, 35271311]; RPN1 (BioGRID) [PMID 22939629]; RPN2 (BioGRID) [PMID 22939629]; RPP40 (BioGRID) [PMID 29395067]; RPS11 (BioGRID) [PMID 35271311]; RPS13 (BioGRID) [PMID 22939629, 35271311]; RPS14 (BioGRID) [PMID 22939629]; RPS15 (BioGRID) [PMID 35271311]; RPS15A (BioGRID) [PMID 22939629, 35271311]; RPS16 (BioGRID) [PMID 22939629, 35271311]; RPS17 (BioGRID) [PMID 22939629]; RPS18 (BioGRID) [PMID 35271311]; RPS19 (BioGRID) [PMID 35271311]; RPS2 (BioGRID) [PMID 22751105, 22939629, 35271311]; RPS20 (BioGRID) [PMID 22939629, 35271311].
ILF3 interacts with RPS21 (BioGRID) [PMID 35271311]; RPS23 (BioGRID) [PMID 22939629, 35271311]; RPS24 (BioGRID) [PMID 22939629, 35271311]; RPS25 (BioGRID) [PMID 22939629, 35271311]; RPS26 (BioGRID) [PMID 22939629, 35271311]; RPS27L (BioGRID) [PMID 22939629, 35271311]; RPS28 (BioGRID) [PMID 22939629, 35271311]; RPS3 (BioGRID) [PMID 22939629, 35271311, 35831314]; RPS3A (BioGRID) [PMID 22939629, 35271311, 35831314]; RPS4X (BioGRID) [PMID 22939629, 35271311]; RPS5 (BioGRID) [PMID 35271311]; RPS6 (BioGRID) [PMID 22939629, 34079125, 35271311]; RPS7 (BioGRID) [PMID 35271311]; RPS8 (BioGRID) [PMID 22939629, 35271311]; RPS9 (BioGRID) [PMID 35831314]; RPSA (BioGRID) [PMID 35271311]; RRBP1 (BioGRID) [PMID 22939629, 35831314]; RRP12 (BioGRID) [PMID 29395067]; RRP1B (IntAct/BioGRID) [PMID 19710015, 29395067, 33961781]; RRP8 (BioGRID) [PMID 33961781]; RRS1 (BioGRID) [PMID 29395067, 33961781]; RSBN1 (BioGRID) [PMID 33961781]; RSL1D1 (BioGRID) [PMID 29395067, 33961781]; RSRC1 (BioGRID) [PMID 35271311]; RTN4 (BioGRID) [PMID 22939629].
ILF3 interacts with RUVBL1 (IntAct) [PMID 20808282]; RUVBL2 (IntAct) [PMID 20808282]; S100A2 (BioGRID) [PMID 35831314]; SARS2 (BioGRID) [PMID 22939629]; SART1 (BioGRID) [PMID 22939629]; SCARNA22 (BioGRID) [PMID 22751105]; SCRIB (IntAct) [PMID 23853584]; SEC24A (BioGRID) [PMID 35831314]; SEC24C (BioGRID) [PMID 35831314]; SEC61B (BioGRID) [PMID 35271311]; SEC61G (BioGRID) [PMID 35271311]; SENP3 (BioGRID) [PMID 22939629]; SERBP1 (BioGRID) [PMID 35271311]; SERINC1 (BioGRID) [PMID 22939629]; SF1 (IntAct/BioGRID) [PMID 22365833]; SF3A2 (IntAct/BioGRID) [PMID 17332742]; SF3B1 (BioGRID) [PMID 22939629]; SF3B4 (IntAct/BioGRID) [PMID 22365833, 22939629]; SF3B5 (BioGRID) [PMID 22939629]; SF3B6 (BioGRID) [PMID 22939629]; SFPQ (BioGRID) [PMID 22939629]; SFXN1 (BioGRID) [PMID 22939629]; SGK2 (IntAct/BioGRID) [PMID 25852190]; SHMT1 (BioGRID) [PMID 31772275]; SHMT2 (BioGRID) [PMID 31772275].
ILF3 interacts with SIRT6 (BioGRID) [PMID 34244565]; SLC12A4 (BioGRID) [PMID 22939629]; SLC25A17 (BioGRID) [PMID 22939629]; SLIRP (BioGRID) [PMID 22939629]; SMARCAD1 (BioGRID) [PMID 21549307]; SMN1 (HPRD) [PMID 11438536]; SMN2 (HPRD) [PMID 11438536]; SNAI1 (BioGRID) [PMID 29331416]; SNCA (IntAct/BioGRID) [PMID 26496610]; SNCG (BioGRID) [PMID 22939629]; SND1 (BioGRID) [PMID 31536960]; SNIP1 (BioGRID) [PMID 30404004]; SNORA2C (BioGRID) [PMID 22751105]; SNORA57 (BioGRID) [PMID 22751105]; SNORA71D (BioGRID) [PMID 22751105]; SNORD10 (BioGRID) [PMID 22751105]; SNORD116-1 (BioGRID) [PMID 22751105]; SNORD116-18 (BioGRID) [PMID 22751105]; SNORD116-22 (BioGRID) [PMID 22751105]; SNORD116-24 (BioGRID) [PMID 22751105]; SNORD116-29 (BioGRID) [PMID 22751105]; SNORD19 (BioGRID) [PMID 22751105]; SNORD1C (BioGRID) [PMID 22751105]; SNORD3C (BioGRID) [PMID 22751105]; SNORD50A (BioGRID) [PMID 22751105].
ILF3 interacts with SNORD50B (BioGRID) [PMID 22751105]; SNORD88C (BioGRID) [PMID 22751105]; SNORD95 (BioGRID) [PMID 22751105]; SNRNP40 (BioGRID) [PMID 37689310]; SNRNP70 (BioGRID) [PMID 22939629, 29802200]; SNRPA (BioGRID) [PMID 35271311]; SNRPB (BioGRID) [PMID 35271311]; SNRPC (IntAct/BioGRID) [PMID 22365833, 35271311]; SNRPD1 (BioGRID) [PMID 35831314]; SNW1 (IntAct) [PMID 20467437]; SON (BioGRID) [PMID 22939629]; SOX2 (BioGRID) [PMID 21280222]; SPARC (IntAct/BioGRID) [PMID 30021884]; SPATS2L (BioGRID) [PMID 33961781]; SPCS2 (BioGRID) [PMID 22939629]; SPOP (BioGRID) [PMID 31772275]; SPTY2D1 (BioGRID) [PMID 33961781]; SRA1 (BioGRID) [PMID 35831314]; SRPK1 (IntAct/BioGRID) [PMID 25852190, 35831314]; SRPK2 (BioGRID) [PMID 33961781]; SRRM2 (BioGRID) [PMID 22939629]; SRSF3 (BioGRID) [PMID 22939629]; SRSF5 (BioGRID) [PMID 22939629]; SSB (BioGRID) [PMID 35271311]; SSBP1 (BioGRID) [PMID 22939629].
ILF3 interacts with SSR1 (BioGRID) [PMID 22939629]; SSR4 (BioGRID) [PMID 22939629]; SSRP1 (BioGRID) [PMID 35271311]; STAU1 (BioGRID) [PMID 15303970, 23125841, 29395067, 33961781, 35271311, 36232890]; STAU2 (BioGRID) [PMID 29395067, 33961781, 35271311]; STIP1 (BioGRID) [PMID 33239621]; STOM (BioGRID) [PMID 22939629]; STRBP (BioGRID) [PMID 29395067, 33961781, 35271311]; SUB1 (BioGRID) [PMID 35271311]; SUPT16H (BioGRID) [PMID 35271311]; SURF6 (BioGRID) [PMID 29395067]; SUZ12 (BioGRID) [PMID 24457600]; SYNCRIP (IntAct/BioGRID) [PMID 20808282, 22939629, 29395067, 35271311, 35831314]; TADA2A (BioGRID) [PMID 20508642]; TAF15 (BioGRID) [PMID 29884807, 35271311, 35831314]; TAF1A (BioGRID) [PMID 33961781]; TAF1D (BioGRID) [PMID 33961781]; TARBP2 (BioGRID) [PMID 35271311]; TARDBP (IntAct/BioGRID) [PMID 20020773, 32814053, 35831314]; TBRG4 (BioGRID) [PMID 32877691]; TENT2 (BioGRID) [PMID 33961781]; TEX10 (BioGRID) [PMID 29395067]; THAP11 (BioGRID) [PMID 33961781]; TIAM1 (BioGRID) [PMID 35271311]; TIPARP (BioGRID) [PMID 35439318].
ILF3 interacts with TMPO (BioGRID) [PMID 22939629, 28902428]; TNK1 (IntAct/BioGRID) [PMID 25852190]; TOMM22 (BioGRID) [PMID 22939629]; TOP1 (BioGRID) [PMID 35271311]; TOP2A (BioGRID) [PMID 35271311]; TP53 (BioGRID) [PMID 32807901]; TP53BP1 (IntAct/BioGRID) [PMID 29656893]; TPI1 (BioGRID) [PMID 35509067]; TPM4 (BioGRID) [PMID 22939629]; TPR (BioGRID) [PMID 35271311]; TPT1 (BioGRID) [PMID 35831314]; TRA2B (BioGRID) [PMID 22939629]; TRIM24 (BioGRID) [PMID 35803934]; TRIM25 (IntAct/BioGRID) [PMID 22810585, 23853584, 29117863]; TRIM28 (BioGRID) [PMID 29955894]; TRIM31 (BioGRID) [PMID 34650049]; TRIM33 (BioGRID) [PMID 36261009]; TRIM37 (BioGRID) [PMID 33194618]; TRIM55 (BioGRID) [PMID 31391242]; TRIM56 (BioGRID) [PMID 22939629]; TRIM63 (BioGRID) [PMID 31391242]; TRIM67 (BioGRID) [PMID 36215168]; TRIP12 (BioGRID) [PMID 33961781]; TRIP4 (BioGRID) [PMID 27684187]; TRIP6 (BioGRID/HPRD) [PMID 16189514].
ILF3 interacts with TRMT1L (BioGRID) [PMID 29395067, 33961781]; TRUB2 (BioGRID) [PMID 32877691]; TSR1 (BioGRID) [PMID 35271311]; TTF1 (BioGRID) [PMID 33961781]; TUBA4A (BioGRID) [PMID 22939629]; TUBA8 (BioGRID) [PMID 33961781]; TUFM (BioGRID) [PMID 35831314]; TXN (BioGRID) [PMID 35831314]; TXN2 (BioGRID) [PMID 22939629]; U2AF2 (BioGRID) [PMID 26641092]; UBC (BioGRID) [PMID 28190767]; UBL4A (BioGRID) [PMID 23246001]; UCHL3 (BioGRID) [PMID 30559450]; UFL1 (BioGRID) [PMID 32807901]; UNC45A (BioGRID) [PMID 35831314]; UNC45B (BioGRID) [PMID 22751105]; UPF1 (BioGRID) [PMID 35271311, 35831314]; UQCRC1 (BioGRID) [PMID 22939629]; UQCRH (BioGRID) [PMID 22939629]; URB1 (BioGRID) [PMID 33961781]; URB2 (BioGRID) [PMID 33961781]; USP11 (BioGRID) [PMID 32509388]; USP12 (IntAct/BioGRID) [PMID 30021884]; USP14 (BioGRID) [PMID 30425250]; USP16 (BioGRID) [PMID 35831314].
ILF3 interacts with USP36 (BioGRID) [PMID 29395067]; USP7 (BioGRID) [PMID 36243803]; UTP14A (BioGRID) [PMID 29395067]; VAMP2 (BioGRID) [PMID 22939629]; VCAM1 (IntAct/BioGRID) [PMID 19738201, 22623428]; VEGFA (BioGRID) [PMID 23976881]; VHL (BioGRID) [PMID 23976881]; VIRMA (BioGRID) [PMID 29507755]; VPS37C (IntAct/BioGRID) [PMID 32296183]; VTN (BioGRID) [PMID 22939629]; WDR3 (BioGRID) [PMID 33961781]; WDR36 (BioGRID) [PMID 29395067]; WDR5 (BioGRID) [PMID 33022573]; WDR77 (BioGRID) [PMID 28977470]; WDR89 (BioGRID) [PMID 33961781]; WIPI2 (BioGRID) [PMID 30340022]; WRN (BioGRID) [PMID 29395067]; WWP2 (BioGRID) [PMID 31048545]; XAB2 (IntAct/BioGRID) [PMID 22365833]; XPO5 (BioGRID/HPRD) [PMID 11777942, 15254228, 29395067]; XRCC5 (BioGRID/HPRD) [PMID 11739746, 35831314]; XRCC6 (BioGRID) [PMID 21969602, 30585729, 31536960, 35831314]; XRN2 (BioGRID) [PMID 29395067]; YBX1 (IntAct/BioGRID) [PMID 23986595, 25497084, 35831314]; YLPM1 (BioGRID) [PMID 35271311].
ILF3 interacts with YTHDC2 (BioGRID) [PMID 33961781]; YWHAE (BioGRID) [PMID 35831314]; YWHAQ (BioGRID) [PMID 35831314]; YY1 (BioGRID) [PMID 12704081]; ZBTB18 (IntAct) [PMID 35800763]; ZBTB2 (BioGRID) [PMID 33301849]; ZC2HC1A (BioGRID) [PMID 35831314]; ZC3H18 (IntAct/BioGRID) [PMID 29298432]; ZC3HAV1 (BioGRID) [PMID 29395067, 33961781]; ZEB1 (BioGRID) [PMID 34462429]; ZFR (BioGRID) [PMID 29395067, 35271311]; ZNF106 (BioGRID) [PMID 29395067]; ZNF107 (BioGRID) [PMID 33961781]; ZNF143 (BioGRID) [PMID 35831314]; ZNF22 (BioGRID) [PMID 33961781]; ZNF263 (BioGRID) [PMID 32051553]; ZNF326 (BioGRID) [PMID 22939629, 35271311]; ZNF330 (BioGRID) [PMID 34079125]; ZNF346 (BioGRID/HPRD) [PMID 15254228, 29395067, 33961781, 35271311]; ZNF48 (BioGRID) [PMID 33961781]; ZNF629 (BioGRID) [PMID 33961781]; ZNF668 (BioGRID) [PMID 33961781]; ZNF746 (BioGRID) [PMID 25315684]; ZNF770 (BioGRID) [PMID 33961781]; ZNF830 (IntAct/BioGRID) [PMID 22365833].
ILF3 interacts with ZRANB1 (BioGRID) [PMID 35944360].
ILF3 is in a complex with ACTA2 (CORUM) [PMID 12777385]; ACTB (CORUM) [PMID 17620012]; ACTG2 (CORUM) [PMID 12777385]; API5 (CORUM) [PMID 17620012]; BRIX1 (CORUM) [PMID 12777385]; C1QBP (CORUM) [PMID 17620012]; CKB (CORUM) [PMID 17620012]; DDX1 (CORUM) [PMID 15531877]; DDX17 (CORUM) [PMID 15531877, 17765891]; DDX21 (CORUM) [PMID 12777385]; DDX39A (CORUM) [PMID 17620012]; DDX3X (CORUM) [PMID 15531877]; DDX5 (CORUM) [PMID 15531877, 17765891]; DGCR8 (CORUM) [PMID 15531877, 17765891]; DHX15 (CORUM) [PMID 15531877]; DHX9 (CORUM) [PMID 12777385, 17765891]; DROSHA (CORUM) [PMID 15531877]; EBNA1BP2 (CORUM) [PMID 12777385]; EEF1A1 (CORUM) [PMID 12777385]; EEF2 (CORUM) [PMID 12777385]; EIF2S1 (CORUM) [PMID 9442054]; EIF2S2 (CORUM) [PMID 9442054]; EIF2S3 (CORUM) [PMID 9442054]; EMD (CORUM) [PMID 17620012]; EWSR1 (CORUM) [PMID 15531877].
ILF3 is in a complex with FBL (CORUM) [PMID 12777385]; FUS (CORUM) [PMID 15531877, 17765891]; GNL3 (CORUM) [PMID 12777385]; H1-1 (CORUM) [PMID 17620012]; H1-10 (CORUM) [PMID 12777385]; H1-3 (CORUM) [PMID 12777385]; H2BC14 (CORUM) [PMID 12777385]; HDGF (CORUM) [PMID 17620012]; HNRNPA1 (CORUM) [PMID 12777385]; HNRNPDL (CORUM) [PMID 15531877]; HNRNPH1 (CORUM) [PMID 15531877, 17765891]; HNRNPK (CORUM) [PMID 17620012]; HNRNPL (CORUM) [PMID 17620012]; HNRNPM (CORUM) [PMID 12777385, 15531877]; HNRNPR (CORUM) [PMID 17765891]; HNRNPU (CORUM) [PMID 12777385, 15531877, 17620012, 17765891]; HNRNPUL1 (CORUM) [PMID 15531877]; HSPA5 (CORUM) [PMID 17765891]; IGF2BP1 (CORUM) [PMID 12777385]; ILF2 (CORUM) [PMID 9442054, 12777385, 15531877]; IQGAP1 (CORUM) [PMID 17620012]; LEMD3 (CORUM) [PMID 17620012]; LMNB1 (CORUM) [PMID 17620012]; LSM8 (CORUM) [PMID 17620012]; LUC7L2 (CORUM) [PMID 12777385].
ILF3 is in a complex with LYAR (CORUM) [PMID 12777385]; MYBBP1A (CORUM) [PMID 12777385]; NAP1L1 (CORUM) [PMID 12777385]; NCL (CORUM) [PMID 12777385, 17765891]; NMI (CORUM) [PMID 17620012]; NOLC1 (CORUM) [PMID 12777385]; NOP56 (CORUM) [PMID 12777385]; NOP58 (CORUM) [PMID 12777385]; NPM1 (CORUM) [PMID 12777385]; PDCD4 (CORUM) [PMID 17620012]; PRKDC (CORUM) [PMID 9442054]; PWP1 (CORUM) [PMID 12777385]; RALY (CORUM) [PMID 15531877]; RBL2 (CORUM) [PMID 17620012]; RBM28 (CORUM) [PMID 12777385]; RPL10 (CORUM) [PMID 12777385]; RPL10A (CORUM) [PMID 12777385]; RPL11 (CORUM) [PMID 12777385]; RPL12 (CORUM) [PMID 12777385]; RPL13 (CORUM) [PMID 12777385]; RPL13A (CORUM) [PMID 12777385]; RPL14 (CORUM) [PMID 12777385]; RPL15 (CORUM) [PMID 12777385]; RPL17 (CORUM) [PMID 12777385]; RPL18 (CORUM) [PMID 12777385].
ILF3 is in a complex with RPL18A (CORUM) [PMID 12777385]; RPL19 (CORUM) [PMID 12777385]; RPL21 (CORUM) [PMID 12777385]; RPL22 (CORUM) [PMID 12777385]; RPL23 (CORUM) [PMID 12777385]; RPL23A (CORUM) [PMID 12777385]; RPL24 (CORUM) [PMID 12777385]; RPL26 (CORUM) [PMID 12777385]; RPL27 (CORUM) [PMID 12777385]; RPL27A (CORUM) [PMID 12777385]; RPL28 (CORUM) [PMID 12777385]; RPL29 (CORUM) [PMID 12777385]; RPL3 (CORUM) [PMID 12777385]; RPL30 (CORUM) [PMID 12777385]; RPL31 (CORUM) [PMID 12777385]; RPL32 (CORUM) [PMID 12777385]; RPL35 (CORUM) [PMID 12777385]; RPL35A (CORUM) [PMID 12777385]; RPL36 (CORUM) [PMID 12777385]; RPL36A (CORUM) [PMID 12777385]; RPL37A (CORUM) [PMID 12777385]; RPL39 (CORUM) [PMID 12777385]; RPL4 (CORUM) [PMID 12777385]; RPL5 (CORUM) [PMID 12777385]; RPL6 (CORUM) [PMID 12777385].
ILF3 is in a complex with RPL7 (CORUM) [PMID 12777385]; RPL7A (CORUM) [PMID 12777385]; RPL8 (CORUM) [PMID 12777385]; RPL9 (CORUM) [PMID 12777385]; RPL9P7 (CORUM) [PMID 12777385]; RPL9P8 (CORUM) [PMID 12777385]; RPLP0 (CORUM) [PMID 12777385]; RPLP1 (CORUM) [PMID 12777385]; RPLP2 (CORUM) [PMID 12777385]; RPS11 (CORUM) [PMID 12777385]; RPS12 (CORUM) [PMID 12777385]; RPS13 (CORUM) [PMID 12777385]; RPS14 (CORUM) [PMID 12777385]; RPS15 (CORUM) [PMID 12777385]; RPS15A (CORUM) [PMID 12777385]; RPS16 (CORUM) [PMID 12777385]; RPS17 (CORUM) [PMID 12777385]; RPS18 (CORUM) [PMID 12777385]; RPS2 (CORUM) [PMID 12777385]; RPS23 (CORUM) [PMID 12777385]; RPS24 (CORUM) [PMID 12777385]; RPS29 (CORUM) [PMID 12777385]; RPS3A (CORUM) [PMID 12777385]; RPS6 (CORUM) [PMID 12777385]; RPS7 (CORUM) [PMID 12777385].
ILF3 is in a complex with RPS8 (CORUM) [PMID 12777385]; RPS9 (CORUM) [PMID 12777385]; RSL1D1 (CORUM) [PMID 12777385]; SCYL2 (CORUM) [PMID 12777385]; SLC25A5 (CORUM) [PMID 12777385]; SNRPD1 (CORUM) [PMID 17620012]; SNU13 (CORUM) [PMID 12777385]; SRP14 (CORUM) [PMID 12777385]; SRPK1 (CORUM) [PMID 12777385, 15531877]; TAF15 (CORUM) [PMID 15531877]; TARDBP (CORUM) [PMID 15531877]; TCOF1 (CORUM) [PMID 12777385]; THRA (CORUM) [PMID 17620012]; TOP1 (CORUM) [PMID 12777385]; TUBA1A (CORUM) [PMID 12777385]; TUBB1 (CORUM) [PMID 12777385]; TUFM (CORUM) [PMID 12777385]; U2AF1 (CORUM) [PMID 12777385]; U2AF2 (CORUM) [PMID 12777385]; XPO5 (CORUM) [PMID 17765891]; XRCC5 (CORUM) [PMID 9442054]; XRCC6 (CORUM) [PMID 9442054]; YBX1 (CORUM) [PMID 12777385]; YWHAE (CORUM) [PMID 17620012]; YWHAQ (CORUM) [PMID 17620012].